Organism: Homo sapiens
Source: miEAA, KEGG mature (part 2 of 2)

microRNAs, continued:
hsa-miR-4750-3p, hsa-miR-4753-3p, hsa-miR-4753-5p, hsa-miR-4755-3p, hsa-miR-4755-5p, hsa-miR-4756-3p, hsa-miR-4756-5p, hsa-miR-4757-3p, hsa-miR-4757-5p, hsa-miR-4758-3p, hsa-miR-4760-3p, hsa-miR-4760-5p, hsa-miR-4761-3p, hsa-miR-4761-5p, hsa-miR-4762-3p, hsa-miR-4762-5p, hsa-miR-4763-3p, hsa-miR-4766-3p, hsa-miR-4768-3p, hsa-miR-4768-5p, hsa-miR-4769-3p, hsa-miR-4769-5p, hsa-miR-4770, hsa-miR-4772-3p, hsa-miR-4772-5p,
hsa-miR-4773, hsa-miR-4774-3p, hsa-miR-4774-5p, hsa-miR-4775, hsa-miR-4776-3p, hsa-miR-4777-5p, hsa-miR-4778-3p, hsa-miR-4778-5p, hsa-miR-4779, hsa-miR-4780, hsa-miR-4781-3p, hsa-miR-4781-5p, hsa-miR-4782-5p, hsa-miR-4783-5p, hsa-miR-4784, hsa-miR-4786-3p, hsa-miR-4786-5p, hsa-miR-4789-3p, hsa-miR-4789-5p, hsa-miR-4790-5p, hsa-miR-4791, hsa-miR-4793-3p, hsa-miR-4793-5p, hsa-miR-4795-3p, hsa-miR-4795-5p,
hsa-miR-4796-3p, hsa-miR-4797-5p, hsa-miR-4799-3p, hsa-miR-4799-5p, hsa-miR-4801, hsa-miR-4802-3p, hsa-miR-4803, hsa-miR-4804-3p, hsa-miR-483-3p, hsa-miR-483-5p, hsa-miR-484, hsa-miR-485-3p, hsa-miR-485-5p, hsa-miR-486-3p, hsa-miR-486-5p, hsa-miR-487a-3p, hsa-miR-487a-5p, hsa-miR-487b-3p, hsa-miR-487b-5p, hsa-miR-488-3p, hsa-miR-488-5p, hsa-miR-489-3p, hsa-miR-490-3p, hsa-miR-490-5p, hsa-miR-491-3p,
hsa-miR-491-5p, hsa-miR-492, hsa-miR-493-3p, hsa-miR-493-5p, hsa-miR-494-3p, hsa-miR-494-5p, hsa-miR-495-3p, hsa-miR-495-5p, hsa-miR-496, hsa-miR-497-3p, hsa-miR-497-5p, hsa-miR-498-5p, hsa-miR-4999-3p, hsa-miR-4999-5p, hsa-miR-499a-3p, hsa-miR-499a-5p, hsa-miR-499b-3p, hsa-miR-5000-3p, hsa-miR-5000-5p, hsa-miR-5001-3p, hsa-miR-5001-5p, hsa-miR-5003-5p, hsa-miR-5004-5p, hsa-miR-5006-3p, hsa-miR-5006-5p,
hsa-miR-5007-3p, hsa-miR-5007-5p, hsa-miR-5008-5p, hsa-miR-5009-3p, hsa-miR-5009-5p, hsa-miR-500a-3p, hsa-miR-500a-5p, hsa-miR-500b-3p, hsa-miR-500b-5p, hsa-miR-501-3p, hsa-miR-5010-3p, hsa-miR-5010-5p, hsa-miR-5011-3p, hsa-miR-5011-5p, hsa-miR-502-3p, hsa-miR-502-5p, hsa-miR-503-3p, hsa-miR-503-5p, hsa-miR-504-3p, hsa-miR-504-5p, hsa-miR-5047, hsa-miR-505-3p, hsa-miR-505-5p, hsa-miR-506-3p, hsa-miR-506-5p,
hsa-miR-507, hsa-miR-508-3p, hsa-miR-508-5p, hsa-miR-5087, hsa-miR-5088-3p, hsa-miR-5088-5p, hsa-miR-5089-3p, hsa-miR-5089-5p, hsa-miR-509-3-5p, hsa-miR-509-3p, hsa-miR-509-5p, hsa-miR-5091, hsa-miR-5092, hsa-miR-5093, hsa-miR-5094, hsa-miR-510-3p, hsa-miR-510-5p, hsa-miR-511-3p, hsa-miR-511-5p, hsa-miR-512-3p, hsa-miR-512-5p, hsa-miR-513a-3p, hsa-miR-513a-5p, hsa-miR-513b-3p, hsa-miR-513b-5p,
hsa-miR-513c-3p, hsa-miR-513c-5p, hsa-miR-514a-3p, hsa-miR-514a-5p, hsa-miR-514b-3p, hsa-miR-514b-5p, hsa-miR-515-3p, hsa-miR-515-5p, hsa-miR-516a-3p, hsa-miR-516a-5p, hsa-miR-516b-3p, hsa-miR-516b-5p, hsa-miR-517-5p, hsa-miR-5186, hsa-miR-5187-5p, hsa-miR-5189-3p, hsa-miR-5189-5p, hsa-miR-518a-5p, hsa-miR-518c-3p, hsa-miR-518c-5p, hsa-miR-518d-5p, hsa-miR-518e-5p, hsa-miR-518f-5p, hsa-miR-5190, hsa-miR-5191,
hsa-miR-5192, hsa-miR-5193, hsa-miR-5194, hsa-miR-5195-3p, hsa-miR-5196-3p, hsa-miR-5196-5p, hsa-miR-5197-3p, hsa-miR-5197-5p, hsa-miR-519a-3p, hsa-miR-519a-5p, hsa-miR-519b-3p, hsa-miR-519b-5p, hsa-miR-519c-3p, hsa-miR-519c-5p, hsa-miR-519d-3p, hsa-miR-519d-5p, hsa-miR-519e-3p, hsa-miR-519e-5p, hsa-miR-520a-3p, hsa-miR-520a-5p, hsa-miR-520b-3p, hsa-miR-520c-3p, hsa-miR-520c-5p, hsa-miR-520d-3p, hsa-miR-520d-5p,
hsa-miR-520e-3p, hsa-miR-520f-5p, hsa-miR-520g-3p, hsa-miR-520g-5p, hsa-miR-520h, hsa-miR-522-3p, hsa-miR-522-5p, hsa-miR-523-5p, hsa-miR-524-5p, hsa-miR-525-5p, hsa-miR-526a-5p, hsa-miR-526b-3p, hsa-miR-526b-5p, hsa-miR-527, hsa-miR-532-3p, hsa-miR-539-3p, hsa-miR-539-5p, hsa-miR-541-3p, hsa-miR-541-5p, hsa-miR-542-3p, hsa-miR-542-5p, hsa-miR-543, hsa-miR-544a, hsa-miR-544b, hsa-miR-545-3p,
hsa-miR-545-5p, hsa-miR-548a-3p, hsa-miR-548a-5p, hsa-miR-548aa, hsa-miR-548ab, hsa-miR-548ac, hsa-miR-548ad-5p, hsa-miR-548ae-3p, hsa-miR-548ae-5p, hsa-miR-548ag, hsa-miR-548ah-3p, hsa-miR-548ah-5p, hsa-miR-548ai, hsa-miR-548aj-3p, hsa-miR-548aj-5p, hsa-miR-548ak, hsa-miR-548al, hsa-miR-548am-3p, hsa-miR-548am-5p, hsa-miR-548an, hsa-miR-548ao-5p, hsa-miR-548ap-3p, hsa-miR-548ap-5p, hsa-miR-548aq-3p, hsa-miR-548aq-5p,
hsa-miR-548ar-3p, hsa-miR-548ar-5p, hsa-miR-548as-3p, hsa-miR-548as-5p, hsa-miR-548at-3p, hsa-miR-548at-5p, hsa-miR-548au-3p, hsa-miR-548au-5p, hsa-miR-548av-3p, hsa-miR-548av-5p, hsa-miR-548aw, hsa-miR-548ax, hsa-miR-548ay-3p, hsa-miR-548ay-5p, hsa-miR-548az-3p, hsa-miR-548az-5p, hsa-miR-548b-3p, hsa-miR-548b-5p, hsa-miR-548ba, hsa-miR-548bb-3p, hsa-miR-548bb-5p, hsa-miR-548c-3p, hsa-miR-548c-5p, hsa-miR-548d-3p, hsa-miR-548d-5p,
hsa-miR-548e-3p, hsa-miR-548e-5p, hsa-miR-548f-3p, hsa-miR-548f-5p, hsa-miR-548g-3p, hsa-miR-548g-5p, hsa-miR-548h-3p, hsa-miR-548h-5p, hsa-miR-548i, hsa-miR-548j-3p, hsa-miR-548j-5p, hsa-miR-548k, hsa-miR-548l, hsa-miR-548m, hsa-miR-548n, hsa-miR-548o-5p, hsa-miR-548q, hsa-miR-548s, hsa-miR-548t-3p, hsa-miR-548t-5p, hsa-miR-548u, hsa-miR-548v, hsa-miR-548w, hsa-miR-548x-3p, hsa-miR-548x-5p,
hsa-miR-548y, hsa-miR-548z, hsa-miR-549a-3p, hsa-miR-550a-3p, hsa-miR-550b-2-5p, hsa-miR-551b-5p, hsa-miR-552-3p, hsa-miR-552-5p, hsa-miR-554, hsa-miR-556-3p, hsa-miR-556-5p, hsa-miR-557, hsa-miR-5571-3p, hsa-miR-5571-5p, hsa-miR-5572, hsa-miR-5579-3p, hsa-miR-558, hsa-miR-5580-3p, hsa-miR-5581-5p, hsa-miR-5582-3p, hsa-miR-5582-5p, hsa-miR-5583-3p, hsa-miR-5584-3p, hsa-miR-5584-5p, hsa-miR-5585-3p,
hsa-miR-5585-5p, hsa-miR-5586-3p, hsa-miR-5587-3p, hsa-miR-5587-5p, hsa-miR-5588-5p, hsa-miR-5589-3p, hsa-miR-5589-5p, hsa-miR-559, hsa-miR-5590-3p, hsa-miR-5590-5p, hsa-miR-5591-3p, hsa-miR-5591-5p, hsa-miR-561-3p, hsa-miR-561-5p, hsa-miR-562, hsa-miR-563, hsa-miR-564, hsa-miR-567, hsa-miR-5680, hsa-miR-5681a, hsa-miR-5681b, hsa-miR-5682, hsa-miR-5683, hsa-miR-5684, hsa-miR-5685,
hsa-miR-5688, hsa-miR-5689, hsa-miR-569, hsa-miR-5691, hsa-miR-5692a, hsa-miR-5692b, hsa-miR-5692c, hsa-miR-5693, hsa-miR-5694, hsa-miR-5695, hsa-miR-5696, hsa-miR-5697, hsa-miR-5698, hsa-miR-5699-5p, hsa-miR-570-3p, hsa-miR-570-5p, hsa-miR-5700, hsa-miR-5701, hsa-miR-5702, hsa-miR-5703, hsa-miR-5706, hsa-miR-571, hsa-miR-572, hsa-miR-573, hsa-miR-5739,
hsa-miR-574-3p, hsa-miR-574-5p, hsa-miR-575, hsa-miR-576-3p, hsa-miR-576-5p, hsa-miR-577, hsa-miR-578, hsa-miR-5787, hsa-miR-579-3p, hsa-miR-580-3p, hsa-miR-581, hsa-miR-582-5p, hsa-miR-583, hsa-miR-584-3p, hsa-miR-584-5p, hsa-miR-585-3p, hsa-miR-585-5p, hsa-miR-586, hsa-miR-588, hsa-miR-589-3p, hsa-miR-590-3p, hsa-miR-590-5p, hsa-miR-591, hsa-miR-592, hsa-miR-593-3p,
hsa-miR-593-5p, hsa-miR-595, hsa-miR-598-3p, hsa-miR-599, hsa-miR-603, hsa-miR-604, hsa-miR-605-3p, hsa-miR-605-5p, hsa-miR-606, hsa-miR-6069, hsa-miR-607, hsa-miR-6071, hsa-miR-6072, hsa-miR-6073, hsa-miR-6074, hsa-miR-6077, hsa-miR-6079, hsa-miR-608, hsa-miR-6080, hsa-miR-6081, hsa-miR-6083, hsa-miR-6085, hsa-miR-6086, hsa-miR-6088, hsa-miR-6089,
hsa-miR-6090, hsa-miR-610, hsa-miR-612, hsa-miR-6124, hsa-miR-6126, hsa-miR-6127, hsa-miR-6128, hsa-miR-6129, hsa-miR-613, hsa-miR-6130, hsa-miR-6131, hsa-miR-6132, hsa-miR-6133, hsa-miR-6134, hsa-miR-615-3p, hsa-miR-615-5p, hsa-miR-616-3p, hsa-miR-616-5p, hsa-miR-6165, hsa-miR-619-3p, hsa-miR-619-5p, hsa-miR-620, hsa-miR-621, hsa-miR-622, hsa-miR-623,
hsa-miR-624-3p, hsa-miR-624-5p, hsa-miR-625-3p, hsa-miR-625-5p, hsa-miR-626, hsa-miR-627-3p, hsa-miR-628-5p, hsa-miR-629-3p, hsa-miR-630, hsa-miR-631, hsa-miR-632, hsa-miR-633, hsa-miR-634, hsa-miR-635, hsa-miR-636, hsa-miR-637, hsa-miR-638, hsa-miR-639, hsa-miR-640, hsa-miR-641, hsa-miR-642a-3p, hsa-miR-642a-5p, hsa-miR-642b-3p, hsa-miR-642b-5p, hsa-miR-643,
hsa-miR-644a, hsa-miR-645, hsa-miR-646, hsa-miR-647, hsa-miR-648, hsa-miR-6499-3p, hsa-miR-650, hsa-miR-6500-3p, hsa-miR-6500-5p, hsa-miR-6501-3p, hsa-miR-6501-5p, hsa-miR-6502-3p, hsa-miR-6503-3p, hsa-miR-6503-5p, hsa-miR-6504-3p, hsa-miR-6505-3p, hsa-miR-6505-5p, hsa-miR-6506-5p, hsa-miR-6507-3p, hsa-miR-6507-5p, hsa-miR-6508-3p, hsa-miR-6508-5p, hsa-miR-6509-3p, hsa-miR-651-3p, hsa-miR-6510-5p,
hsa-miR-6511a-5p, hsa-miR-6511b-5p, hsa-miR-6512-3p, hsa-miR-6512-5p, hsa-miR-6513-5p, hsa-miR-6514-3p, hsa-miR-6514-5p, hsa-miR-6515-3p, hsa-miR-6515-5p, hsa-miR-6516-3p, hsa-miR-6516-5p, hsa-miR-652-3p, hsa-miR-652-5p, hsa-miR-653-3p, hsa-miR-653-5p, hsa-miR-654-3p, hsa-miR-654-5p, hsa-miR-655-3p, hsa-miR-655-5p, hsa-miR-656-3p, hsa-miR-657, hsa-miR-658, hsa-miR-660-3p, hsa-miR-660-5p, hsa-miR-661,
hsa-miR-663a, hsa-miR-663b, hsa-miR-664a-3p, hsa-miR-664b-3p, hsa-miR-664b-5p, hsa-miR-665, hsa-miR-668-3p, hsa-miR-668-5p, hsa-miR-670-3p, hsa-miR-671-5p, hsa-miR-6715a-3p, hsa-miR-6715b-5p, hsa-miR-6716-3p, hsa-miR-6716-5p, hsa-miR-6718-5p, hsa-miR-6720-5p, hsa-miR-6721-5p, hsa-miR-6722-3p, hsa-miR-6722-5p, hsa-miR-6726-5p, hsa-miR-6727-3p, hsa-miR-6728-3p, hsa-miR-6728-5p, hsa-miR-6729-5p, hsa-miR-6730-3p,
hsa-miR-6731-5p, hsa-miR-6732-5p, hsa-miR-6733-3p, hsa-miR-6733-5p, hsa-miR-6734-3p, hsa-miR-6734-5p, hsa-miR-6735-3p, hsa-miR-6735-5p, hsa-miR-6736-3p, hsa-miR-6737-5p, hsa-miR-6738-5p, hsa-miR-6739-5p, hsa-miR-6740-5p, hsa-miR-6741-3p, hsa-miR-6742-3p, hsa-miR-6742-5p, hsa-miR-6743-5p, hsa-miR-6744-3p, hsa-miR-6744-5p, hsa-miR-6746-5p, hsa-miR-6747-3p, hsa-miR-6747-5p, hsa-miR-6748-3p, hsa-miR-6748-5p, hsa-miR-6749-3p,
hsa-miR-6749-5p, hsa-miR-675-5p, hsa-miR-6750-5p, hsa-miR-6751-3p, hsa-miR-6751-5p, hsa-miR-6752-3p, hsa-miR-6752-5p, hsa-miR-6753-3p, hsa-miR-6753-5p, hsa-miR-6754-5p, hsa-miR-6756-3p, hsa-miR-6756-5p, hsa-miR-6757-3p, hsa-miR-6758-3p, hsa-miR-6758-5p, hsa-miR-6759-3p, hsa-miR-6759-5p, hsa-miR-676-3p, hsa-miR-676-5p, hsa-miR-6760-3p, hsa-miR-6760-5p, hsa-miR-6761-5p, hsa-miR-6762-3p, hsa-miR-6762-5p, hsa-miR-6763-3p,
hsa-miR-6763-5p, hsa-miR-6764-3p, hsa-miR-6765-3p, hsa-miR-6765-5p, hsa-miR-6766-5p, hsa-miR-6767-3p, hsa-miR-6768-3p, hsa-miR-6768-5p, hsa-miR-6769a-3p, hsa-miR-6769a-5p, hsa-miR-6769b-3p, hsa-miR-6769b-5p, hsa-miR-6770-3p, hsa-miR-6770-5p, hsa-miR-6771-3p, hsa-miR-6771-5p, hsa-miR-6772-3p, hsa-miR-6773-3p, hsa-miR-6774-5p, hsa-miR-6776-3p, hsa-miR-6777-3p, hsa-miR-6777-5p, hsa-miR-6778-3p, hsa-miR-6778-5p, hsa-miR-6779-3p,
hsa-miR-6779-5p, hsa-miR-6780a-3p, hsa-miR-6780a-5p, hsa-miR-6780b-3p, hsa-miR-6780b-5p, hsa-miR-6781-3p, hsa-miR-6781-5p, hsa-miR-6782-3p, hsa-miR-6782-5p, hsa-miR-6783-3p, hsa-miR-6785-5p, hsa-miR-6786-3p, hsa-miR-6786-5p, hsa-miR-6787-3p, hsa-miR-6787-5p, hsa-miR-6788-5p, hsa-miR-6789-3p, hsa-miR-6789-5p, hsa-miR-6790-3p, hsa-miR-6790-5p, hsa-miR-6791-3p, hsa-miR-6791-5p, hsa-miR-6792-3p, hsa-miR-6792-5p, hsa-miR-6793-3p,
hsa-miR-6794-3p, hsa-miR-6794-5p, hsa-miR-6795-3p, hsa-miR-6795-5p, hsa-miR-6796-3p, hsa-miR-6796-5p, hsa-miR-6797-5p, hsa-miR-6798-5p, hsa-miR-6799-5p, hsa-miR-6800-3p, hsa-miR-6800-5p, hsa-miR-6801-5p, hsa-miR-6802-5p, hsa-miR-6803-3p, hsa-miR-6803-5p, hsa-miR-6804-3p, hsa-miR-6804-5p, hsa-miR-6805-3p, hsa-miR-6805-5p, hsa-miR-6806-5p, hsa-miR-6807-5p, hsa-miR-6808-3p, hsa-miR-6808-5p, hsa-miR-6809-3p, hsa-miR-6809-5p,
hsa-miR-6810-5p, hsa-miR-6811-3p, hsa-miR-6811-5p, hsa-miR-6812-3p, hsa-miR-6812-5p, hsa-miR-6813-3p, hsa-miR-6813-5p, hsa-miR-6814-5p, hsa-miR-6815-3p, hsa-miR-6815-5p, hsa-miR-6816-5p, hsa-miR-6817-3p, hsa-miR-6817-5p, hsa-miR-6818-3p, hsa-miR-6818-5p, hsa-miR-6819-3p, hsa-miR-6819-5p, hsa-miR-6820-3p, hsa-miR-6820-5p, hsa-miR-6821-3p, hsa-miR-6821-5p, hsa-miR-6822-5p, hsa-miR-6823-3p, hsa-miR-6824-3p, hsa-miR-6825-5p,
hsa-miR-6826-3p, hsa-miR-6826-5p, hsa-miR-6827-3p, hsa-miR-6827-5p, hsa-miR-6828-3p, hsa-miR-6828-5p, hsa-miR-6829-3p, hsa-miR-6829-5p, hsa-miR-6830-3p, hsa-miR-6830-5p, hsa-miR-6831-3p, hsa-miR-6831-5p, hsa-miR-6832-3p, hsa-miR-6832-5p, hsa-miR-6833-3p, hsa-miR-6833-5p, hsa-miR-6834-5p, hsa-miR-6835-3p, hsa-miR-6835-5p, hsa-miR-6836-3p, hsa-miR-6836-5p, hsa-miR-6837-5p, hsa-miR-6838-3p, hsa-miR-6838-5p, hsa-miR-6839-3p,
hsa-miR-6840-3p, hsa-miR-6841-3p, hsa-miR-6841-5p, hsa-miR-6842-3p, hsa-miR-6842-5p, hsa-miR-6843-3p, hsa-miR-6845-3p, hsa-miR-6845-5p, hsa-miR-6846-3p, hsa-miR-6846-5p, hsa-miR-6847-3p, hsa-miR-6847-5p, hsa-miR-6848-3p, hsa-miR-6848-5p, hsa-miR-6849-3p, hsa-miR-6849-5p, hsa-miR-6851-3p, hsa-miR-6851-5p, hsa-miR-6852-3p, hsa-miR-6852-5p, hsa-miR-6853-5p, hsa-miR-6854-5p, hsa-miR-6855-5p, hsa-miR-6856-3p, hsa-miR-6856-5p,
hsa-miR-6857-5p, hsa-miR-6858-3p, hsa-miR-6858-5p, hsa-miR-6859-3p, hsa-miR-6859-5p, hsa-miR-6860, hsa-miR-6862-5p, hsa-miR-6864-3p, hsa-miR-6864-5p, hsa-miR-6865-3p, hsa-miR-6865-5p, hsa-miR-6866-3p, hsa-miR-6866-5p, hsa-miR-6867-3p, hsa-miR-6867-5p, hsa-miR-6868-3p, hsa-miR-6868-5p, hsa-miR-6869-5p, hsa-miR-6870-5p, hsa-miR-6871-3p, hsa-miR-6871-5p, hsa-miR-6872-3p, hsa-miR-6873-3p, hsa-miR-6873-5p, hsa-miR-6874-3p,
hsa-miR-6874-5p, hsa-miR-6875-5p, hsa-miR-6876-3p, hsa-miR-6877-3p, hsa-miR-6877-5p, hsa-miR-6878-3p, hsa-miR-6878-5p, hsa-miR-6879-3p, hsa-miR-6879-5p, hsa-miR-6880-5p, hsa-miR-6881-3p, hsa-miR-6882-3p, hsa-miR-6882-5p, hsa-miR-6883-3p, hsa-miR-6883-5p, hsa-miR-6884-3p, hsa-miR-6884-5p, hsa-miR-6885-3p, hsa-miR-6885-5p, hsa-miR-6886-3p, hsa-miR-6887-3p, hsa-miR-6887-5p, hsa-miR-6888-3p, hsa-miR-6888-5p, hsa-miR-6889-5p,
hsa-miR-6890-3p, hsa-miR-6891-3p, hsa-miR-6891-5p, hsa-miR-6892-3p, hsa-miR-6892-5p, hsa-miR-6893-3p, hsa-miR-6893-5p, hsa-miR-6894-5p, hsa-miR-6895-3p, hsa-miR-6895-5p, hsa-miR-7-1-3p, hsa-miR-7-2-3p, hsa-miR-7-5p, hsa-miR-708-3p, hsa-miR-708-5p, hsa-miR-7106-3p, hsa-miR-7106-5p, hsa-miR-7107-3p, hsa-miR-7107-5p, hsa-miR-7109-3p, hsa-miR-7109-5p, hsa-miR-711, hsa-miR-7110-3p, hsa-miR-7110-5p, hsa-miR-7111-3p,
hsa-miR-7111-5p, hsa-miR-7112-3p, hsa-miR-7113-3p, hsa-miR-7113-5p, hsa-miR-7114-3p, hsa-miR-7114-5p, hsa-miR-7150, hsa-miR-7151-3p, hsa-miR-7152-5p, hsa-miR-7153-3p, hsa-miR-7153-5p, hsa-miR-7154-3p, hsa-miR-7155-3p, hsa-miR-7155-5p, hsa-miR-7156-3p, hsa-miR-7157-5p, hsa-miR-7158-3p, hsa-miR-7159-3p, hsa-miR-7159-5p, hsa-miR-7160-5p, hsa-miR-7161-3p, hsa-miR-7161-5p, hsa-miR-7162-3p, hsa-miR-7162-5p, hsa-miR-718,
hsa-miR-744-3p, hsa-miR-744-5p, hsa-miR-7515, hsa-miR-758-3p, hsa-miR-758-5p, hsa-miR-759, hsa-miR-760, hsa-miR-761, hsa-miR-762, hsa-miR-764, hsa-miR-765, hsa-miR-766-3p, hsa-miR-766-5p, hsa-miR-767-3p, hsa-miR-767-5p, hsa-miR-769-3p, hsa-miR-769-5p, hsa-miR-770-5p, hsa-miR-7702, hsa-miR-7703, hsa-miR-7704, hsa-miR-7706, hsa-miR-7843-3p, hsa-miR-7843-5p, hsa-miR-7845-5p,
hsa-miR-7847-3p, hsa-miR-7848-3p, hsa-miR-7849-3p, hsa-miR-7850-5p, hsa-miR-7851-3p, hsa-miR-7852-3p, hsa-miR-7853-5p, hsa-miR-7854-3p, hsa-miR-7855-5p, hsa-miR-7856-5p, hsa-miR-7973, hsa-miR-7974, hsa-miR-7975, hsa-miR-7976, hsa-miR-7977, hsa-miR-8054, hsa-miR-8055, hsa-miR-8057, hsa-miR-8058, hsa-miR-8060, hsa-miR-8061, hsa-miR-8063, hsa-miR-8064, hsa-miR-8065, hsa-miR-8066,
hsa-miR-8067, hsa-miR-8068, hsa-miR-8069, hsa-miR-8070, hsa-miR-8071, hsa-miR-8074, hsa-miR-8075, hsa-miR-8077, hsa-miR-8078, hsa-miR-8080, hsa-miR-8082, hsa-miR-8083, hsa-miR-8085, hsa-miR-8087, hsa-miR-8089, hsa-miR-8485, hsa-miR-873-3p, hsa-miR-873-5p, hsa-miR-874-3p, hsa-miR-875-3p, hsa-miR-875-5p, hsa-miR-876-3p, hsa-miR-876-5p, hsa-miR-877-3p, hsa-miR-877-5p,
hsa-miR-885-3p, hsa-miR-885-5p, hsa-miR-887-5p, hsa-miR-888-5p, hsa-miR-889-3p, hsa-miR-889-5p, hsa-miR-890, hsa-miR-891a-3p, hsa-miR-891b, hsa-miR-892a, hsa-miR-892b, hsa-miR-892c-5p, hsa-miR-9-3p, hsa-miR-9-5p, hsa-miR-920, hsa-miR-921, hsa-miR-922, hsa-miR-924, hsa-miR-92a-1-5p, hsa-miR-92a-2-5p, hsa-miR-92a-3p, hsa-miR-92b-3p, hsa-miR-92b-5p, hsa-miR-93-3p, hsa-miR-93-5p,
hsa-miR-934, hsa-miR-935, hsa-miR-936, hsa-miR-937-5p, hsa-miR-938, hsa-miR-939-3p, hsa-miR-939-5p, hsa-miR-940, hsa-miR-941, hsa-miR-942-3p, hsa-miR-942-5p, hsa-miR-943, hsa-miR-944, hsa-miR-95-3p, hsa-miR-95-5p, hsa-miR-9500, hsa-miR-96-5p, hsa-miR-98-3p, hsa-miR-98-5p, hsa-miR-99a-3p, hsa-miR-99a-5p, hsa-miR-99b-3p, hsa-miR-99b-5p

microRNA set: Cellular senescence
